Organism: Mus musculus (genes given as human orthologs)
Source: Harmonizome dataset Allen Brain Atlas Adult Mouse Brain Tissue Gene Expression Profiles
Set type: tissue
Association: gene-tissue associations by differential expression of gene across tissues
Measurement: gene expression by in situ hybridization

High expression (559):
SLC14A2, HEATR3, GAPDH, ATRIP, MAPK10, CD34, IFITM5, PPP1R3B, SYP, PITX3, TET3, GDF7, OR13A1, HOXD12, GPA33, ANG, BOLL, SUMO2, B9D2, FRMD6, ATG4C, GSC2, FMR1, NUDT17, NR4A1,
SEMA3G, DLG1, EXOC3L4, ABCB6, ADRB1, WNT9A, CUEDC1, TRIB1, DUSP6, GALNT7, PRCP, COX20, MED14, SYN1, CDH12, PACSIN1, CCAR2, HMX2, EGR2, DENND5B, CLEC4F, USP44, NMRK2, SKA1, FBXO22,
ARC, WDR62, KLHL41, PLEKHA4, MRPL55, NMD3, ARL4D, BANP, MPHOSPH6, CPXCR1, LARGE2, LTB, MATR3, OR1B1, CHCHD5, MIMS2, BHLHE40, TBC1D30, HMGCR, SOX18, PER1, PTK2, SDF2L1, SLC6A16, ORC1,
IRS2, PKNOX2, DDX19A, CCN1, BAZ1A, ZBTB45, TRIM54, FOS, SH3BP2, PDZRN3, ALDH3A2, ZBED3, ZNF426, SRA1, IL23A, MERTK, IGFN1, ACAD10, NRARP, RNASEH1, MYBL1, XAB2, DHH, OSBPL10, ATP6V1G2,
DMTN, MAPK4, MAST3, POLI, CLDN23, PCDHB4, PIM3, MSRB1, VGLL4, UBTD2, PCDHGB3, HKDC1, SSMEM1, GPHB5, GPR132, PIGH, CPS1, PFKM, DEF6, BORCS6, DTWD1, DTD2, ACP3, PRRG3, FIBIN,
C3orf70, ZNF606, PABPN1L, TRPV2, TANC2, OR14J1, FADD, NRN1, MLIP, STARD3, NR4A3, MAP9, LMTK2, NPNT, EGR3, RORB, INTS13, BRINP1, CILK1, MTX1, IL1R2, IER5, NDUFAF3, ABL1, BTBD8,
PDE8B, LRRC56, METTL25B, ARIH2, JSRP1, OR4K2, EGLN1, TNMD, MALL, MTPN, DIO2, EIF4EBP1, CA5A, ING2, KCNIP3, DCLK1, MICAL1, TMOD4, ARHGAP32, PDK1, CYB5R2, MAT2B, ZDHHC8, ANK3, DUSP14,
LDAF1, PPM1H, SATB2, IL17RA, AKIRIN1, RNF214, DCTPP1, GLCCI1, SERTAD1, INSM2, SLAMF6, KIAA1549L, PIP5K1C, EGR1, CUX2, BLVRB, OR6A2, DNAJB5, ZNF428, RBM22, MCL1, MAD2L2, RBSN, MYRIP, CAMK2A,
LPAR5, ZCRB1, NOP2, NEIL3, SAFB, BRSK2, SETD3, ZNF281, RGS13, WNT10A, FGA, HUS1B, HOXC12, SDR42E1, RTBDN, ARFGAP3, TMEM86A, MRPS24, SPRED1, OVOS2P, SERBP1, R3HDM1, ITGA8, CYYR1, CDK6,
CDK9, OAF, RBFA, ASAP1, NCKAP1L, PTGS2, ZNF655, DHRS7B, NECAP2, SNX12, DSN1, GATD1, WHR1, UNC50, MPIG6B, RAB4B, ARFGEF3, MIEF1, LAMC2, ANKS1B, ST6GALNAC6, CRYBB1, LASP1, YRDC, PER2,
E2F8, CD40LG, R3HDM2, BRINP3, TMPRSS11E, ACSM5, HS6ST3, VGF, RTF2, PHF1, HHIPL2, CSRNP3, CCDC9, ADAM20, GNA14, SEH1L, HTRA2, RAPH1, UBXN2B, STEEP1, CSGALNACT1, DTX2, ZBTB43, KCNN4, HDX,
LARS1, NOC4L, CEBPD, SYTL2, CD7, STX1A, KPNA6, DLL4, GNPNAT1, ARPP21, BRIP1, LRRC4C, ARHGEF7, RFC5, GPAM, LY6E, NDUFAF8, YKT6, AMMECR1L, OR52B4, SPRYD7, OR9Q1, SINHCAF, NPTX2, DHX16,
UBE2I, SNX15, TTC23, TBC1D1, RP9, XRCC4, JDP2, HSPG2, CLBA1, AGXT, PHF21B, ADAMTS9, TG, KCNB1, YPEL3, NECTIN3, KALRN, THBS4, H2AZ2, IL18, CFAP91, CD200R1L, SLC27A5, TMEM217, PAK6,
BMERB1, CD40, KLF15, DNAI2, SPAG5, AGGF1, FGF5, GLMN, FBXW7, DCTN5, GATAD2A, YBX3, FIZ1, TMEM45B, RAB11FIP4, RAD23B, RFLNB, POLD3, PPIA, STARD8, ORC6, RTF1, RGS4, FLOT1, SPMIP10,
AFAP1L1, BORCS5, DPY19L1, ZNF334, OSBPL11, SLC46A3, GDF6, TTLL11, NME7, GDNF, GALE, TOMM40, USP2, GLT8D2, IRX6, RAB28, RBBP4, KRT77, BKGD, DNASE1L1, ANKRD33B, ZC3H10, PHAF1, SEPTIN1, ST3GAL5,
RPTN, KDM6B, ZNF800, HPCA, MYL2, HPGDS, KBTBD2, ELAPOR1, SERINC1, ZRANB3, HLA-A, SLC27A3, RAB6A, NQO1, UTP25, NUSAP1, VTI1A, CLDN9, MAP3K5, DCBLD2, VMP1, CD47, THNSL2, CSNK1G3, ARSK,
TYRP1, HSF1, GZMA, H2BC18, RPP25, EFCAB6, ZNF282, TOE1, RHPN2, RHOT2, KRT12, PAK5, PPM1L, SASH3, UNC13A, TRA2A, SFRP5, ITPRID1, CEP20, CHRM3, ZBTB16, PRKX, VOPP1, DUSP3, TAS1R1,
HDDC3, OR52I2, CNTN3, OR2T1, NAA20, PIP4K2C, ASGR2, IFI35, METTL6, URB1, SNCB, PPP1R37, KIFBP, STK35, ATP2B2, POLR3H, LCN12, PDLIM1, IGSF9B, POP4, TAX1BP3, AP4S1, SH3GL2, XKR7, PRAG1,
POLR2H, ERF, SPAG6, HMGCL, PCDH10, HECW2, TMEM119, ACAP1, SLC60A1, RHOBTB2, POLG, ARHGAP17, IL13, MTFR1L, NUDT16L1, TRAPPC6A, IRF5, CFAP119, IZUMO3, DNAJC28, MEOX1, CAND2, TPGS2, RILPL2, PGK2,
MRPL36, CCDC125, RAG1, HPS6, MYL4, PROCR, TNFRSF11A, KCNH5, GCK, MRPL48, RAI1, POLR3GL, SH3RF3, ICAM2, DENND1C, DMRT2, KLF9, CYTH2, SRSF6, FOSB, DCTN6, CHRM4, SNAP25, NFATC4, CAMK1G,
OR6F1, CFI, TMEM263, ELL2, HSD17B4, KATNAL1, NUDT12, UTS2R, EPHX4, KLHDC1, CHODL, ATAD1, AKR1C3, ETV5, CHMP7, PSD4, DACT2, PSMG3, TAB3, RGMB, OR8H1, HCFC2, ZNF382, SLC4A11, NRTN,
TNRC18, CHMP4C, CHMP1A, PTPN5, DUOXA2, UBTD1, MYBPHL, TAS2R13, OVCH2, GIPC1, OPN1SW, LAMP5, EPOP, NHERF4, TIMM8B, RTP4, KLF5, EIF3C, LSR, ZNF274, TTPAL, PQBP1, RALY, SFXN3, KCNF1,
TESMIN, COCH, SPINT1, CD207, TMEM167B, CHAC2, DPY30, RASL11B, SUSD4

Low expression (706):
PPP1R27, SLC39A12, SLC22A12, C4orf51, RPP21, DCK, ASB12, ENKUR, APOOL, ACY3, RLIG1, ELOF1, TXNRD3, AHCYL2, TLR7, WDR55, SLC35A3, TYK2, COL9A1, ECH1, ZNG1A, RELB, ALDH16A1, CD320, TMPRSS11A,
SLC6A19, JKAMP, USP35, DPAGT1, ZBTB7C, NODAL, FBXL21P, RAB39A, DNAI7, MTR, MOSPD1, PDGFRL, LETMD1, ESPL1, SPAG16, STAB1, GP1BA, ABHD4, PI4K2B, CFAP65, ACTR5, VPS50, CYB561D2, INSL5, PDE3A,
ZMPSTE24, TGDS, NOP9, KCNJ14, PLAC8, DTD1, FOXF1, AAR2, TAS2R16, RNF223, PACRGL, CHD7, PRMT6, TMEM106C, MAP3K19, MORN2, SKAP1, SGPP1, POLR3E, HBP1, KIF17, YTHDF2, CASP2, BMP2K, HOOK3,
PDE6H, STAMBPL1, HNF4G, BPIFA2, CD74, IZUMO1, UGT2B28, ATOX1, CD69, DOCK5, CYP1B1, GPRC5B, IGFBP3, DNAAF9, ABCC12, HIGD1A, KIAA0040, ACTBL2, CLHC1, MLF1, GMPS, ADORA3, SF3A1, RFX6, ETNK1,
TCEA3, TMPRSS6, TAPBP, EXOSC3, ABCG2, C9orf85, PLXNB2, SI, AIF1L, TOP1MT, IGDCC4, MZT2A, SDC4, CLDN2, HMGA1, RAF1, VAV1, PRPS1L1, PCYT2, OSTC, RLBP1, PTPN13, SNED1, SGCG, ENO4,
ASCC2, RASSF2, NLRC5, BET1, NLRP9, AXL, CLCA2, DCTD, LRSAM1, FZD8, PPCDC, ASB15, S100PBP, USP18, MIMS1, TIMP1, SLC25A17, MSTO1, ARL14, PCBP3, SCPEP1, CDH17, PGM1, POU2AF3, FBXL4,
DIS3L, OVCA2, LIMK2, MBD5, BCL2L12, MSL1, WT1, KCTD9, LHFPL3, AKAP8, PLD2, C1orf74, ISOC1, OMP, CRABP1, GPX2, NTF4, EXOSC1, SCAND1, BOK, LRRC49, P2RY10, TSPAN4, MEPCE, TCTA,
COLEC10, LRRC8E, SLC22A2, LY6G5B, USP50, FSTL1, ODAD4, NBAS, ZFAND2A, ATP2C2, ENPP4, MOK, DBI, NAA80, RNASEH2A, ZC2HC1C, ZBTB20, CNIH1, CHRM5, ANGPTL4, OAS1, SNORC, LAMTOR4, SLC6A12, SMS,
TBC1D9B, TINAG, WFDC8, HPF1, ICAM1, COPA, CHORDC1, MXRA8, SSC4D, SEMA3D, UBLCP1, GLO1, PIK3IP1, RBM4, ELMO3, CLDN10, EFS, ZBTB41, REPS1, AAMP, ADAM28, CNIH2, STX2, CDKAL1, MOGAT1,
SCARA5, RNF128, FBXW10, IQCF1, MROH6, BCS1L, GALM, SIGLEC8, GNG11, ENTPD2, EMC9, STKLD1, ABHD3, HCN3, IFT52, SEZ6L2, STYXL1, CANX, COQ7, ALS2, SFRP2, CYP20A1, AGPS, FASTK, PCBD1,
MIA2, SLC16A4, HCK, NUP37, SAR1B, SERPINB1, LRRC34, TOP3A, MESD, IRF1, TP53BP2, ITPK1, TGFBR2, NMU, PAK2, SRPRB, CACNG5, MMP15, SLC6A13, CREB3L2, AUNIP, MYLK, SAMHD1, SBNO2, TBXAS1,
ABCC2, ARL2, IL17RC, TMEM207, ALKBH1, NGDN, COMTD1, GTF2I, PANX3, MACROD1, TNIP3, GABARAP, CYP2E1, IRAK3, CISD2, DNAJB4, FIG4, CALR3, MBOAT1, NHSL1, SLC16A3, GSTO1, SMPDL3A, MRPS22, PTF1A,
HOPX, TRARG1, SETDB2, TAS2R7, PIGV, MS4A13, ACER1, ZC2HC1A, TXNIP, SPAG1, GCH1, STEAP4, KERA, NRG4, NDUFB4, CCDC171, SIGIRR, TTN, ARMCX6, PEBP4, KLKB1, ZFP30, MPND, SALL3, TRAPPC5,
EMC6, CACHD1, MTSS1, NDUFAF1, CDIN1, COL11A1, CD44, RBM11, FASTKD2, FADS1, STEAP3, TGIF2, GPR137, ERP27, METTL21A, TCEAL7, KDM2B, FGFR1, PCMTD1, P2RX6, SNAP91, CA14, METRN, H1-8, AARSD1,
FCRL5, IZUMO1R, NPHP1, SERTAD4, BSG, ADCYAP1R1, DPP6, E4F1, BZW1, WDR46, CD226, BPIFA1, ARRDC1, CD247, ME1, CDK18, SULT1C3, TIMCC, CR2, AKR1D1, CNPY1, CRAT, LRCH1, SNX22, TRPM2,
ELP3, MKNK1, GTF3C1, FLT1, GFUS, RTKN2, KIF12, PRRX2, GSDME, RFK, BCAT2, MRPL19, USP54, NDNF, IGF2, GPR22, HTR2C, CP, SLC33A1, BEX3, ISYNA1, ALDH1L1, HIPK1, FAM174C, FAM120A,
OR51T1, MAP3K4, GNL3L, DENND1B, NEIL1, C11orf97, NACA, LRRC27, NATD1, GFAP, FAM217A, TNFRSF21, OR1D2, CMTM5, CREB3L1, ETHE1, CDC50B, UBE3A, IDNK, PNPLA6, PELO, GPC5, PPP4C, GJB1, DMWD,
KLHL24, FAH, AURKB, NIT2, MMACHC, D2HGDH, CAPZA3, ERLIN2, MAB21L2, POLR2B, CHID1, FABP5, CASS4, NICN1, OR2T6, ADGRG1, STK4, ABCA9, TGFB2, WNT6, EPGN, MROH7, MATN1, PRUNE2, S100A6,
SHQ1, C16orf54, FAM181B, TRIP11, STX16, PIK3AP1, POLA1, AGAP1, NDUFS1, MIP, COLEC11, GET1, ADCY5, ERP29, SLC25A24, ANAPC2, REEP4, CARD9, TMX1, TSPAN32, ANKFN1, IL1B, WBP2NL, PRR5L, DERA,
KRT5, COTL1, CCT4, ODAD1, SLC5A3, RPL35A, NAPEPLD, WSCD1, HS6ST2, TMEM176A, SKIDA1, AMER1, RFTN1, BCLAF3, SARNP, RSBN1L, SLC2A9, TMEM94, DLK1, C2orf42, PIK3R3, CD302, OR4Q3, HCRTR1, ADISSP,
SLC38A9, PNPLA5, GRM1, DCAF10, HSDL1, MCC, AHCY, COL4A5, SPO11, PKD1L1, GKAP1, GLRA1, CACNB2, CCNE2, SLC23A3, CRIP3, UCKL1, CABYR, BRMS1L, ADCY10, GPR149, GGPS1, ANGEL2, TANC1, VPS35,
KLK14, EGFL8, KHK, ATM, SPATA16, GLYAT, NDUFB10, MTCL3, SLC6A4, ECSIT, BPI, DPYSL3, BPIFB6, MAPK3, VCP, RAB13, KRT28, C20orf96, COL5A2, SHE, NMUR1, SPMIP3, SLC8A3, IP6K2, MRPS5,
CDC73, GPR139, EN1, JMJD8, MITF, ACADSB, FAM209B, CIMAP1D, FASTKD1, ISL1, PCOLCE2, TFPI, RNASET2, TMEM225, TFB1M, SC5D, P2RY14, IL17RB, PUF60, IFNGR2, ABCA12, C19orf38, SPOCK2, TARS2, EBP,
DCC, AQP4, SLA2, AIMP2, GOT1L1, ATP1A2, ERCC4, HDAC11, MRPL41, TASP1, RPL4, RIT1, C9orf72, ACHE, SLC38A1, UMPS, IL21, CUL4B, ERMP1, TCF15, GLB1L3, FKBP3, FDPS, UTS2, SLC22A4,
SLC25A5, ISCU, FBXO24, EPM2AIP1, NAT1, CHIC2, LRRC1, ARL6IP1, NPC1, EXO5, ABCD3, DISP2, ABCC6, CAST, GRB10, LDLR, ACAA2, CD5L, TNKS, PDK4, LMOD2, PRIM1, NAGLU, SLBP, CDS2,
TIMP2, KCNG2, CRYGS, NRF1, ZSCAN20, PGAP1, ALOX5, TPPP3, CATSPER3, GTF2H2, TMPRSS12, RBPJL, CLRN3, PCSK6, GNAI3, DDX59, INPP4B, ADI1, DUSP13B, SNTG2, TAFAZZIN, NPR1, MDC1, CBX5, HAT1,
MEOX2, SREBF1, TLR2, CNKSR3, SHISAL1, WDPCP, QKI, AQP9, IARS2, NRIP2, PRSS50, GFRA1, KMT5C, CYGB, SRD5A3, LRRC14B, APOA2, ANLN, KCNH2, TFF3, IFIT1, DAAM1, TSPYL4, HHAT, TMEM35A,
ALG5, GNS, TMEM184B, TMEM186, CMTM8, SLC45A2, SLC22A8, AXIN1, UTP6, EXD1, SPMAP2L, ABCA2, FBXO17, DACT1, PKNOX1, SLC28A3, FAM20C, ANO6, PDE8A, FHL1, REC8, LRBA, S100B, SPAG11B, SYPL1,
PNPLA2, NDUFS3, SSC5D, TRIM39, TTC9C, NUP93

Gene set: Primary visual area
